# metergoline

Organism: Homo sapiens
Source: DSigDB
Evidence: PubChem bioassay activity

Targets (31):
- BAZ2B (bromodomain adjacent to zinc finger domain 2B): Potency 44.6684 uM
- BCL2L1 (BCL2 like 1)
- CACNA1H (calcium voltage-gated channel subunit alpha1 H)
- CBX1 (chromobox 1): Potency 44.6684 uM
- DRD1 (dopamine receptor D1): Potency 0.4467 uM
- DRD2 (dopamine receptor D2)
- DRD3 (dopamine receptor D3)
- EHMT2 (euchromatic histone lysine methyltransferase 2): Potency 23.7781 uM
- GMNN (geminin DNA replication inhibitor): Potency 15.8489 uM; Potency 23.1093 uM
- HTR1A (5-hydroxytryptamine receptor 1A)
- HTR1B (5-hydroxytryptamine receptor 1B)
- HTR1D (5-hydroxytryptamine receptor 1D)
- HTR1E (5-hydroxytryptamine receptor 1E)
- HTR1F (5-hydroxytryptamine receptor 1F)
- HTR2A (5-hydroxytryptamine receptor 2A)
- HTR2B (5-hydroxytryptamine receptor 2B)
- HTR2C (5-hydroxytryptamine receptor 2C)
- HTR5A (5-hydroxytryptamine receptor 5A)
- HTR6 (5-hydroxytryptamine receptor 6)
- HTR7 (5-hydroxytryptamine receptor 7)
- KCNH2 (potassium voltage-gated channel subfamily H member 2): Potency 2.2387 uM
- MAP4K2 (mitogen-activated protein kinase kinase kinase kinase 2)
- MCL1 (MCL1 apoptosis regulator, BCL2 family member)
- MPI (mannose phosphate isomerase)
- NPY2R (neuropeptide Y receptor Y2)
- PLA2G7 (phospholipase A2 group VII)
- PREPL (prolyl endopeptidase like)
- PRMT1 (protein arginine methyltransferase 1)
- STK33 (serine/threonine kinase 33)
- TDP1 (tyrosyl-DNA phosphodiesterase 1): Potency 8.4144 uM; Potency 11.8856 uM; Potency 26.6086 uM
- THPO (thrombopoietin): Potency 10.0 uM
